Organism: Homo sapiens
Source: DSigDB
Evidence: approved drug, PubChem bioassay activity

Targets (14):
- ADRB2 (adrenoceptor beta 2)
- AR (androgen receptor): Potency 29.8493 uM
- ATXN2 (ataxin 2): Potency 28.1838 uM
- CYP3A4 (cytochrome P450 family 3 subfamily A member 4): Potency 10.0 uM
- DRD1 (dopamine receptor D1)
- IDH1 (isocitrate dehydrogenase (NADP(+)) 1): Potency 7.3078 uM
- MAP4K2 (mitogen-activated protein kinase kinase kinase kinase 2)
- OXTR (oxytocin receptor)
- PPARG (peroxisome proliferator activated receptor gamma)
- SLC6A4 (solute carrier family 6 member 4)
- TAAR1 (trace amine associated receptor 1)
- TDP1 (tyrosyl-DNA phosphodiesterase 1): Potency 14.9631 uM
- TP53 (tumor protein p53): Potency 25.1189 uM
- UBE2N (ubiquitin conjugating enzyme E2 N)

Compound: Sertraline hydrochloride
